ZFP41 (ZFP41 zinc finger protein)
Homo sapiens, ChEA3 tissue library, colon

Content: genes co-expressed with the factor in samples of this tissue

Co-expressed genes (300):
HCG9P5 WDR24 GAPDHS DFFBP1 RP11-250H24.2 LBX2 RP13-726E6.2 PRIM2 RAB28P5 ADAM21 OPLAH SLC25A18 ALX3 RP11-822E23.6 TGFBR3L RP11-96L14.7 CSPG4P10 CSPG4P11 RSU1P3 RP11-55J15.2 RP13-512J5.1 RP11-458D21.5 FAM86FP NRN1L FBP2
RAB40A RP11-23J9.7 TRIM17 RP11-392E22.5 CPSF1P1 RPL23AP64 ZNF512 RP11-551L14.8 TRMT44 PDPK2P AC213203.1 PTCHD3P1 RP11-64D22.5 RP11-496H1.1 DCST1 AC009120.3 CDRT15 RP11-403F21.4 RP11-343C2.9 TTC36 CALR4P RP11-23J9.6 AC010642.2 RP13-228J13.10 ST3GAL1P1
INCA1 RP11-141C7.5 FAM86HP RP11-690I21.3 ZBTB45P1 CD99P1 ALG1L2 AC010547.9 ADAM20P1 ZNF629 RP11-475I24.9 AC090958.5 PFN1P6 PRSS51 RPS21P4 RP4-614O4.11 MIPEPP3 ULK4P2 NEURL4 UOX PFN1P3 MISFA RP13-33H18.1 SSPOP RP11-894J14.5
NPM1P43 ANKRD18CP OR2C3 HOXA6 ENPP7P2 RAB40AL HMGB1P35 FAM90A1 BMS1P2 BPIFB9P CEP164P1 AC007283.4 RP3-465N24.5 RP11-119D9.4 MT1CP SMIM10L2B AP002884.2 CTC-250P20.2 RP11-141C7.2 RP11-204M4.2 SHISA6 FAM90A2P NBPF1 PDXDC2P RP5-937E21.8
AC005779.2 FAM25A GRIFIN MRPS31P5 NOL12 RP11-74M13.5 OR2A1 FAM27B RP11-763B22.3 E2F4 RP11-369J21.13 RP11-69H7.2 CR848007.2 IQSEC3 HMGN2P38 MED28P7 AC130709.1 RP11-98L12.2 AC131097.4 GPR79P RP11-12A20.13 AC073464.7 RNF2P1 ACR RP13-210D15.9
RP11-265D19.6 STRIP1 ENPP7P4 XX-FW81066F1.2 CTD-2313N18.7 KCNIP2 NUPR2 DEFB109D IFITM4P BMS1P4 RP13-210D15.4 RP11-727A23.8 ENPP7P7 GLUD1P6 DASS-23B5.1 RP11-403I13.9 RP1-172N19.1 HMGN2P35 RP11-262H14.11 RP11-303G3.6 CLDN34 RP11-266K4.1 TRGV1 RP11-885B4.2 RP11-382B18.5
AC073135.8 CICP6 CTXN2 RP11-157L3.6 ENPP7P3 OR5BK1P SPDYE18 CTD-2207L17.1 SMURF2P1 RP11-84A14.6 HMGN2P47 AC016582.2 GIMD1 KLRA1P NBPF5P DEFB131A MOXD2P RP11-433C9.3 RPSAP41 CTC-459F4.6 RP11-481L19.3 PDZK1P1 DEFB109B CTC-295J13.3 RP11-113C12.4
PPP1R2P1 RP11-15B24.3 CTD-2562G15.2 RP3-511B24.5 PFN1P4 RP11-295P9.13 RP11-403I13.4 KRT89P RP11-214K3.25 CPLX3 AC144568.4 AC114737.3 RP11-481L19.2 AC007228.8 CSPG4P5 RP11-1221G12.2 RP11-100G15.12 AC004381.8 ETDB NPPA AC018804.6 BP-2171C21.2 MGAM2 CCL27 SULT1A3
LDHAL6FP FAM25BP AP005242.1 PFN1P10 SPINK7 PFN1P8 OR52H2P LDC1P NUS1P2 OR6E1P MT1DP PGBD4P3 KCNK4 FAM238A PARP4P3 VPS11 SLC37A4 DEFB109A OR8T1P ENPP7P1 RP11-12A20.11 RP11-402G3.5 CEACAM20 AC025263.3 ANTXRLP1
RP11-403P17.5 TAS2R12P C5orf67 RPL13P6 RP11-1223D19.1 FAM25G RP11-111F5.5 OR52V1P NUP210P3 RP11-508N22.9 ERLEC1P1 RFPL1 ACOT6 MRPL35P3 RP11-106M3.2 OR7E126P CYP4A26P SLC38A3 F11 PTP4A1P6 RP11-553K23.2 RP11-474N8.9 RP11-495P10.10 RP11-50E11.2 FAM91A1
SERTM2 PLGLA MRPS6P2 ZNF839P1 GABARAPL3 HCG22 ACKR5 KDM8 HSFY2 RP11-404P21.9 GS1-124K5.8 BTNL10P RNF123 SIGLEC22P ABCB1 RP11-330M2.4 RP11-741G21.1 UBE2Q2P11 MC1R AC055876.1 SLC6A21P CSPG4P13 AC068279.3 C16orf46 TPBGL
MATN1 GOLGA8M RP5-875O13.6 BMS1P7 SLC25A24P1 OR5AH1P KRT6C AC092835.2 PARGP1 CSNK1A1P1 CCDC192 CTD-2547E10.6 PPP1R2P2 CCDC179 KRTAP5-2 RP11-343C2.7 HMGN2P27 TRIM26BP ZNF705A DLGAP2 RP11-453E17.3 RP11-586K12.13 TDH LA16C-306E5.2 SLC71A3P
